Gene list: quinone biosynthetic process (GO:1901663)
Species: Drosophila melanogaster
Database: FlyEnrichr library GO Biological Process 2018
Set type: genes annotated to a Gene Ontology biological process

Genes (10):
CG9410, Coq2, Coq4, Coq5, Coq6, Coq7, Coq8, Coq9, dare, heix
